co-transcriptional mRNA 3'-end processing, cleavage and polyadenylation pathway
Bos taurus, Gene Ontology annotations

Any process involved in transcription termination-coupled 3' processing of RNA polymerase II mRNA transcripts by the 3' end cleavage and addition of a poly(A) tail.

Identifier: GO:0180010
Synonyms: cotranscriptional 3' processing of RNA polymerase II mRNA transcripts
Parent terms: is a mRNA 3'-end processing; is a co-transcriptional RNA 3'-end processing, cleavage and polyadenylation pathway
Aspect: biological process
Evidence codes: IBA biological aspect of ancestor; IEA electronic annotation; ISS sequence or structural similarity

Genes annotated directly (10):
- CPSF3 (cleavage and polyadenylation specific factor 3): involved in, IEA
- CPSF6 (cleavage and polyadenylation specific factor 6): involved in, IEA; ISS
- CPSF7 (cleavage and polyadenylation specific factor 7): involved in, IEA
- CSTF3 (cleavage stimulation factor subunit 3): involved in, IEA
- E1BAB2: involved in, IBA
- LOC112445820 (RNA polymerase II subunit A C-terminal domain phosphatase SSU72-like): involved in, IBA
- NUDT21 (nudix hydrolase 21): involved in, IEA; ISS
- PAPOLA (poly(A) polymerase alpha): involved in, ISS; IEA
- SSU72 (SSU72 homolog, RNA polymerase II CTD phosphatase): involved in, ISS; IBA
- TUT1 (terminal uridylyl transferase 1, U6 snRNA-specific): involved in, ISS
